GO term: pyroglutamyl-peptidase activity
Species: Homo sapiens
Database: Gene Ontology annotations
Description: Catalysis of the release of the N-terminal pyroglutamyl group from a peptide or protein.
Identifier: GO:0016920
Parent terms: is a cysteine-type peptidase activity; is a omega peptidase activity
Aspect: molecular function
Evidence codes: IEA electronic annotation

Genes annotated directly (2):
- TRHDE (thyrotropin releasing hormone degrading enzyme): enables, IEA
- PGPEP1 (pyroglutamyl-peptidase I): enables, IEA
